Organism: Homo sapiens
Source: miEAA, NPInter mature

microRNAs (1):
- hsa-miR-106a-3p

microRNA set: AC034220.3
